Organism: Homo sapiens
Source: Probes & Drugs

Targets (32):
- RIN1 (Ras and Rab interactor 1): biochemical pActivity 6.08
- IMPA1 (inositol monophosphatase 1): biochemical pActivity 4.9
- PHKA2 (phosphorylase kinase regulatory subunit alpha 2): biochemical pActivity 4.45
- RORC (RAR related orphan receptor C): biochemical pActivity 4.92
- KDM4E (lysine demethylase 4E): biochemical pActivity 4.82
- TDP1 (tyrosyl-DNA phosphodiesterase 1): biochemical pActivity 6.05
- AKR1B1 (aldo-keto reductase family 1 member B): biochemical pActivity 5.8
- ALOX12 (arachidonate 12-lipoxygenase, 12S type): biochemical pActivity 5.8
- AMPC: biochemical pActivity 4.0
- FBXO3 (F-box protein 3): biochemical pActivity 4.97
- MPI (mannose phosphate isomerase): biochemical pActivity 5.45
- GAA (alpha glucosidase): biochemical pActivity 4.7
- USP2 (ubiquitin specific peptidase 2): biochemical pActivity 4.55
- L3MBTL1 (L3MBTL histone methyl-lysine binding protein 1): biochemical pActivity 5.55
- ERVW-4 (endogenous retrovirus group W member 4): biochemical pActivity 5.73
- AKR1B10 (aldo-keto reductase family 1 member B10): biochemical pActivity 6.4
- MAPT (microtubule associated protein tau): biochemical pActivity 5.0
- KMT2A (lysine methyltransferase 2A): biochemical pActivity 4.43
- RMLD: biochemical pActivity 4.82
- SBMC: biochemical pActivity 5.28
- ABL1 (ABL proto-oncogene 1, non-receptor tyrosine kinase): biochemical pActivity 6.08
- MEN1 (menin 1): biochemical pActivity 4.43
- PKM (pyruvate kinase M1/2): biochemical pActivity 5.0
- RECQL (RecQ like helicase): biochemical pActivity 5.4
- TGR: biochemical pActivity 4.25
- ALDH1A1 (aldehyde dehydrogenase 1 family member A1): biochemical pActivity 4.86
- HPGD (15-hydroxyprostaglandin dehydrogenase): biochemical pActivity 4.8
- MEX-5: biochemical pActivity 7.09
- POLB (DNA polymerase beta): biochemical pActivity 4.95
- POS-1: biochemical pActivity 5.72
- BLM (BLM RecQ like helicase): biochemical pActivity 5.2
- FFP: biochemical pActivity 4.7

Compound: NSC-66209
